NR1D1 (nuclear receptor subfamily 1 group D member 1)
Homo sapiens, ChEA3, GTEx co-expression library

Content: the 300 genes whose expression follows the factor's most closely across GTEx samples

Co-expressed genes (300):
GATA3 POU2F3 TUFT1 HS3ST6 GJB4 ADGRF2P KRT1 DEGS1 KRT10 NIPAL4 DMKN CLEC2A DLX5 TFAP2A KLC3 TMEM45A TINCR RNF39 ACVR2A KRT80 DSC1 THEM5 EFNA3 ANKRD35 RNF227
SERPINB7 WNT3 LRP4-AS1 SERPINA12 LY6G6C EXPH5 PERP KCNK7 BPIFC WFDC5 DLX3 SBSN LINC00640 LGALSL RDH12 CLDN1 AADACL2 TLCD3A ZNF750 RORA ALOXE3 KRT14 LGALS7 KLF4 SDR9C7
DSG1 DSP KRTDAP TGM5 ACER1 ALOX12B GJB3 KRT77 LINC01805 TP63 FOXN1 IGFL3 ETV3 NECTIN4 POF1B ABCA12 CTNNBIP1 CCL27 CASP14 COL17A1 LIPK SACK1B LINC02247 SLC39A2 LIPM
ADGRF4 CENPP TNFRSF19 DSC3 GAL3ST4 HES1 CDHR1 SDR42E1 PPP1R13L KLRF2 PLA2G4F PSAPL1 PKP1 PLA2G4E BICD2 IFFO2 IRF6 ACVR1B PARD6G IL20RA SPPL3 LORICRIN KLK5 TFAP2C EDDM13
EEF2K RAB40C IGFL2 JUP CDSN SIK1 TRIM29 CAMSAP3 NKPD1 LYPD6B KPLCE ELOVL4 SLC10A6 KLK7 UNC93A LYPD5 HOXC13-AS BLMH CAPNS2 IL37 MIDEAS CNOT2 BNIPL EPHB3 SPTSSB
KPRP CASZ1 TYR FLG ATP6V1C2 MLANA LINC01550 CARD14 UGT3A2 ACAD9 CIART ASPRV1 SMAD5-AS1 RAPGEFL1 IL20RB WNT4 SERPINB5 LINC01254 GSDMA LAMB4 CYP4F22 IDE LINC00681 C3orf52 CD207
CD1A TNS4 TMPRSS13 DCT LONRF1 VANGL2 HOPX WNT16 PPP1R14C CDX4 OVCH2 FLG2 AHNAK2 POU3F1 SPTLC3 LCE2B HR GAN CALML5 OR5P3 KRT23 EGFR CERS3 PLA2G4E-AS1 EGLN3
FGF22 ZNF385A SACK1C DEGS2 PNPLA1 EPHX3 ABHD12B KRT2 IL36RN SERPINB12 BARD1 LAMTOR4 LDB1 ZNF273 TREX2 SYT8 ZNF57 TRPM1 TRIM35 MIR567 HELT SACK1G FBXO28 PGLYRP3 TET3
MYCL DBP PGLYRP4 FAM110A LCE1A SNX21 GJB5 WEE1 RDH13 KLF5 IL36B C6orf15 NXPH4 WNT7B RALBP1 ARID1B PLA2G2F TENT5B EFNA4 LCE5A CARD18 LRIT2 STARD5 OR5P2 LCE1C
CWH43 TRPV3 XKRX LINC01527 SLC46A2 SUFU IL17RE DAAM1 FBXW7 NLRP10 C5orf46 KREMEN2 XG OTULIN NMNAT3 MLIP-IT1 CYP27C1 LINC02067 INKA1 IL38 MAF LCE2C ARHGEF5 APCDD1 GPNMB
IL36R DNMBP RPLP1 IRX4 RAB38 DAPL1 LCE1B RARG COL7A1 LINC01229 AVPI1 KLF8 PTPN13 SP6 ARHGEF19 KDM3A LINC02570 ATAD2B GPR87 VAV3 ATP7A PKP3 TMEM254 TANC1 LDAF1
ELL3 PLA2G3 EPN2-AS1 SDC1 MAGI1-IT1 RASSF10 SLC35F2 RPS6KB2 C2CD4D DNASE1L2 XCR1 VPS36 CLTB PER1 MAP3K1 PHLDB3 MFSD2A EXOSC7 CXCL14 PLEKHN1 FANCE IPPK LCE6A RHOV RAB14
